GO term: lens morphogenesis in camera-type eye
Species: Bos taurus
Database: Gene Ontology annotations
Description: The process in which the anatomical structures of the lens are generated and organized. The lens is a transparent structure in the eye through which light is focused onto the retina. An example of this process is found in Mus musculus.
Identifier: GO:0002089
Synonyms: lens morphogenesis; lens morphogenesis in camera-style eye
Parent terms: is a anatomical structure morphogenesis; part of lens development in camera-type eye; part of camera-type eye morphogenesis
Child terms with annotated genes: lens induction in camera-type eye (1); lens fiber cell morphogenesis (3)
Aspect: biological process
Evidence codes: IBA biological aspect of ancestor; IEA electronic annotation; ISS sequence or structural similarity

Genes annotated directly (4):
- TDRD7 (tudor domain containing 7): involved in, ISS; IBA; IEA
- PITX3 (paired like homeodomain 3): involved in, IEA
- PROX1 (prospero homeobox 1): involved in, IEA
- LCTL (lactase like): involved in, IEA

Further genes annotated to more specific terms (3):
- ATF4 (activating transcription factor 4)
- HIPK2 (homeodomain interacting protein kinase 2)
- PROX2 (prospero homeobox 2)
